Organism: Schizosaccharomyces pombe
Source: Gene Ontology annotations
Aspect: biological process
Evidence codes: IBA biological aspect of ancestor

Genes annotated directly (1):
- yam8 (plasma membrane stretch-activated calcium ion channel Yam8): involved in, IBA

Further genes annotated to more specific terms (18):
amf1, amt1, amt2, amt3, cch1, ctr4, ctr5, fet4, fio1, fip1, nic1, pkd2, SPOM_SPAC24H6.13, str3, trk1, trk2, trp1322, zrt1

GO term: inorganic cation import across plasma membrane
The directed movement of inorganic cations from outside of a cell, across the plasma membrane and into the cytosol.
Identifier: GO:0098659
Synonyms: inorganic cation import into cell
Parent terms: is a inorganic ion import across plasma membrane
Child terms with annotated genes: zinc ion import across plasma membrane (2); calcium ion import across plasma membrane (5); copper ion import across plasma membrane (2); iron ion import across plasma membrane (4); nickel cation import across plasma membrane (1); ammonium import across plasma membrane (4); potassium ion import across plasma membrane (2)
